Transcription factor: ESX1 (ESX homeobox 1)
Species: Homo sapiens
Database: TFLink, small- and large-scale evidence

Targets (1):
KRAS
